Transcription factor: ETV5 (ETS variant transcription factor 5) (part 1 of 5)
Species: Homo sapiens
Database: UniBind robust binding sites
Method: ChIP-seq peaks with a well-placed motif match, within 1000 bases of a transcription start site; from most of the collection's experiments

Genes with a site, most supported first (15487):
LINC01409 ENSG00000225880 LINC01128 ENSG00000230021 ENSG00000288531 ENSG00000272438 SAMD11 NOC2L KLHL17 PLEKHN1 ISG15 AL645608.1 AGRN RNF223 MIR200A MIR200B TTLL10 TNFRSF18 SDF4 B3GALT6 UBE2J2 SCNN1D ACAP3 PUSL1 INTS11
CPTP TAS1R3 DVL1 MXRA8 AURKAIP1 MRPL20 TMEM278 ATAD3B ATAD3A SSU72 SSU72-AS1 MIB2 AL691432.2 MMP23B CDK11B FO704657.1 SLC35E2B CDK11A ENSG00000227775 ENSG00000290854 NADK GNB1 GNB1-DT CFAP74 GABRD
PRKCZ PRKCZ-DT FAAP20 AL590822.1 SKI LOC124903824 MORN1 RER1 PEX10 PLCH2 HES5 AL139246.5 TNFRSF14 ENSG00000238164 ENSG00000289610 MMEL1-AS1 AL008733.1 ARHGEF16 MEGF6 TPRG1L AL513320.1 WRAP73 TP73 GFOD3P SMIM1
AL365330.1 LRRC47 CEP104 DFFB C1orf174 LINC01134 KCNAB2 NPHP4 RPL22 RNF207 ENSG00000226944 ICMT ICMT-DT GPR153 ACOT7 AL031848.2 HES2 ESPN AL031848.1 PLEKHG5 NOL9 TAS1R1 ZBTB48 PHF13 KLHL21
THAP3 ENSG00000228750 CAMTA1 ENSG00000237436 PER3 PARK7 Y_RNA ENSG00000238290 RERE MIR6728 ENO1 ENO1-AS1 ENSG00000232208 GPR157 H6PD SPSB1 AL928921.1 TMEM201 PIK3CD-AS2 CLSTN1 ENSG00000280113 AL357140.4 CTNNBIP1 LZIC NMNAT1
AL357140.2 RBP7 KIF1B DFFA PEX14 MASP2 SRM MTOR UBIAD1 FBXO6 AGTRAP CLCN6 MTHFR ENSG00000276470 RNU5E-1 AL021155.5 KIAA2013 MFN2 AL096840.2 MIIP VPS13D DHRS3 AC254633.1 ENSG00000288927 KAZN
TMEM51-AS1 FHAD1 EFHD2 LOC124903852 CASP9 DNAJC16 AGMAT ENSG00000235084 ENSG00000237301 AL121992.2 TMEM82 ENSG00000224459 FBLIM1 SPEN SPEN-AS1 ZBTB17 SRARP HSPB7 EPHA2 ENSG00000227959 ENSG00000291077 CPLANE2 SZRD1 NECAP2 CROCCP3
RNU1-1 AL137802.2 LINC01783 RNU1-6P ENSG00000186301 CROCCP2 MIR3675 LINC03126 BX284668.6 ENSG00000290122 CROCC SDHB RCC2-AS1 RCC2 ENSG00000290096 ARHGEF10L ACTL8 KLHDC7A ALDH4A1 UBR4 EMC1-AS1 MRTO4 EMC1 ENSG00000240490 CAPZB
ENSG00000158747 MICOS10 MICOS10-DT ENSG00000270136 HTR6 TMCO4 UBXN10 PLA2G2C LOC124903871 CAMK2N1 ENSG00000289402 MUL1 FAM43B CDA DDOST KIF17 SH2D5 AL663074.1 HP1BP3 EIF4G3 AL031005.2 ECE1 NBPF3 ALPL LINC02596
RAP1GAP USP48 LDLRAD2 ENSG00000283234 ENSG00000285959 LINC00339 LINC01635 ENSG00000289694 CDC42 ENSG00000285752 ZBTB40 HTR1D ZNF436 ZNF436-AS1 ASAP3 E2F2 MDS2 RPL11 ELOA LYPLA2 GALE HMGCL FUCA1 H3P1 PNRC2
SRSF10 MYOM3 IL22RA1 IFNLR1 GRHL3 LINC02800 STPG1 NIPAL3 RCAN3 AL445648.1 MIR4425 SYF2 AL031432.4 ENSG00000284657 RSRP1 AL031432.3 ENSG00000259984 TMEM50A MACO1 MAN1C1 SELENON MTFR1L AL020996.1 AUNIP AL033528.2
PAQR7 PAFAH2 ZNF593 C1orf232 CNKSR1 CATSPER4 ZPLD2P SH3BGRL3 UBXN11 DHDDS RPS6KA1 ENSG00000289452 ARID1A ENSG00000290006 PIGV ZDHHC18 SFN GPN2 NR0B2 NUDC TENT5B WDTC1 ENSG00000224311 TMEM222 ENSG00000231207
WASF2 AL445490.1 FAM76A AL020997.5 STX12 AL020997.2 THEMIS2 RPA2 SMPDL3B XKR8 AL512288.1 EYA3 ENSG00000228589 PTAFR ATP5IF1 ENSG00000290123 AL353622.2 SESN2 MED18 PHACTR4 RCC1 SNHG3 ENSG00000279443 TRNAU1AP SNHG12
RAB42 TAF12 ENSG00000229388 AL360012.1 RNU11 GMEB1 YTHDF2 ENSG00000289291 AL009181.1 EPB41 TMEM200B AL357500.1 SRSF4 MECR PTPRU MATN1-AS1 LINC01778 PUM1 ENSG00000215900 NKAIN1 SNRNP40 ZCCHC17 FABP3 SERINC2 LDC1P
TINAGL1 ENSG00000229167 COL16A1 SPOCD1 AL354919.1 AL136115.1 KHDRBS1 TMEM39B AL445248.1 KPNA6 TXLNA IQCC ENSG00000224066 EIF3I TMEM234 MTMR9LP ENSG00000290045 LCK HDAC1 MARCKSL1 AL109945.1 BSDC1 ZBTB8A RBBP4 TSLIG1
NHSL3 S100PBP YARS1 HPCA RNF19B AK2 AZIN2 A3GALT2 PHC2 ENSG00000233246 ZSCAN20 SMIM12 TMEM35B ENSG00000284773 ZMYM6 ZMYM1 ENSG00000271741 SFPQ ZMYM4 NCDN KIAA0319L CLSPN AGO4 CFAP97P1 AGO1
AGO3 ADPRS TRAPPC3 THRAP3 EVA1B AL591845.1 STK40 LSM10 OSCP1 CSF3R AL596257.1 MIR6732 MEAF6 SNIP1 GNL2 AL513220.1 CDCA8 MANEAL YRDC C1orf122 MTF1 INPP5B SF3A3 POU3F1 MIR3659HG
ENSG00000238063 RRAGC RRAGC-DT MYCBP ENSG00000273637 RHBDL2 AKIRIN1 NDUFS5 PABPC4 HEYL PPIE BMP8B LOC101929536 LOC130932201 LINC02811 TRIT1 CAP1 ZMPSTE24 ENSG00000259943 SMAP2 ZFP69B ZFP69B-DT ZFP69 ZNF684 ENSG00000287743
RIMS3 NFYC ENSG00000272145 CITED4 CTPS1 SLFNL1 SCMH1 AC093151.8 FOXJ3 RIMKLA ZMYND12 PPCS CCDC30 PPIH YBX1 ENSG00000285728 P3H1 ERMAP SVBP ZNF691 ZNF691-DT ATP6V0CP4 SLC2A1 SLC2A1-DT AC099795.1
RNU6-880P EBNA1BP2 CFAP57 MIR6733 C1orf210 AL139289.3 CDC20 CDC20-DT MIR6734 ELOVL1 ENSG00000288772 MED8 SZT2 PTPRF KDM4A ENSG00000284989 ST3GAL3 ENSG00000236200 ARTN IPO13 ENSG00000288573 DPH2 B4GALT2 CCDC24 SLC6A9
LOC107984948 DMAP1 TMEM53 ARMH1 RNU5D-1 KIF2C RPS8 SNORD46 AL592166.1 SNORD55 SNORD38A SNORD38B DYNLT4 BTBD19 ENSG00000290041 RNU5E-6P EIF2B3 ZSWIM5 LINC01144 HPDL TOE1 MUTYH MMACHC CCDC163 PRDX1
AKR1A1 NASP ENSG00000289407 TMEM69 MAST2 LRRC41 UQCRH NSUN4 ENSG00000291138 TMEM275 MKNK1 MOB3C EFCAB14 LINC00853 ENSG00000225506 ENSG00000290081 AL135960.1 STIL CMPK1 TRABD2B SLC5A9 SPATA6 LINC02808 CDKN2C FAF1
TTC39A TTC39A-AS1 EPS15 EPS15-AS1 OSBPL9 NRDC KTI12 AL445685.1 ENSG00000285839 TXNDC12 ZFYVE9 CC2D1B AL513218.2 ORC1 PRPF38A TUT4 GPX7 ZYG11B ZYG11A ECHDC2 SCP2 CPT2 CZIB CZIB-DT MAGOH
MAGOH-DT GLIS1 NDC1 YIPF1 IFT25 LRRC42 TCEANC2 TMEM59 MIR4781 MRPL37 CYB5R5 ACOT11 TTC4 PARS2 ENSG00000233203 PCSK9 USP24 LINC01767 C8B MYSM1 JUN LOC101926907 ENSG00000290013 AL136985.2 LINC02777
ENSG00000237352 AL592431.1 HSD52 CYP2J2 NFIA NFIA-AS1 TM2D1 PATJ ENSG00000271200 USP1 DOCK7 DOCK7-DT ATG4C LINC00466 ALG6 ITGB3BP EFCAB7 PGM1 ROR1 JAK1 LINC01359 ENSG00000288804 LEPR LEPROT DNAI4
MIER1 ENSG00000289394 SERBP1 ENSG00000238139 LRRC40 SRSF11 ANKRD13C ANKRD13C-DT CTH ZRANB2 ZRANB2-DT LRRIQ3 FPGT FPGT-TNNI3K CRYZ TYW3 ACADM ENSG00000230863 RABGGTB SNORD45C PIGK ENSG00000289212 ZZZ3 USP33 MIGA1
RNA5SP21 FUBP1 DNAJB4 AC103591.3 GIPC2 ADGRL2 PRKACB ENSG00000271576 SAMD13 RPF1 SPATA1 GNG5 SSX2IP BCL10 ENSG00000223653 DDAH1 AC092807.3 AC092807.1 ZNHIT6 SELENOF GTF2B ENSG00000235308 KYAT3 RBMXL1 GBP2
LRRC8D ENSG00000272931 RN7SKP272 ENSG00000225446 LINC02609 ZNF644 HFM1 CDC7 RN7SL653P TGFBR3 BTBD8 RPAP2 GLMN GFI1 RPL5 DIPK1A ENSG00000289544 MTF2 DR1 ENSG00000223745 BCAR3 ENSG00000224093 MIR760 AL049796.1 DNTTIP2
ARHGAP29 ABCD3 AC118469.2 F3 ENSG00000288736 SLC44A3 SLC44A3-AS1 CNN3 ALG14 TLCD4 TLCD4-RWDD3 RWDD3 RWDD3-DT ENSG00000288810 SNX7 PALMD FRRS1 AGL SLC35A3 AC118553.1 ENSG00000283761 SLC71A1 ENSG00000288826 TRMT13 SASS6
DBT ENSG00000230287 RTCA ENSG00000224616 CDC14A AL589990.1 EXTL2 SLC30A7 S1PR1 RNPC3 RNPC3-DT PRMT6 SLC25A24 AL359258.2 ENSG00000280186 EEIG2 PRPF38B ENSG00000290126 STXBP3 CLCC1 WDR47 TAF13 TMEM167B TMEM167B-DT AL356488.2
SCARNA2 CFAP276 SARS1 PSRC1 MYBPHL SORT1 PSMA5 SYPL2 ATXN7L2 CYB561D1 AMIGO1 AL355310.3 GNAI3 ENSG00000290117 AMPD2 GSTM4 EPS8L3 AL450468.1 AL450468.2 AHCYL1 STRIP1 LOC105378895 KCNC4 KCNC4-DT RBM15
RBM15-AS1 SLC16A4 LAMTOR5 LAMTOR5-AS1 KCNA2 LRIF1 AL360270.3 CEPT1 DRAM2 CIMAP3 AL390195.1 WDR77 ATP5PB RNU6-792P RAP1A LOC101928718 DDX20 KCND3 LINC01750 CTTNBP2NL WNT2B ST7L CAPZA1 MOV10 RHOC
TAFA3 LRIG2 LRIG2-DT PHTF1 RSBN1 AL137856.1 DCLRE1B AP4B1 HIPK1 HIPK1-AS1 ENSG00000225650 BCAS2 NRAS SIKE1 VANGL1 SLC22A15 MAB21L3 ATP1A1 ATP1A1-AS1 AL136376.1 AL390066.2 AL390066.1 PTGFRN TTF2 CD101-AS1
MIR942 MAN1A2 TENT5C TENT5C-DT WDR3 GDAP2 AL359915.1 LINC01780 PHGDH ZNF697 REG4 SEC22B NBPF8 NBPF26 NOTCH2NLR RNVU1-19 AC253572.2 ENSG00000226067 ENSG00000281741 EMBP1 AL592494.2 RNVU1-15 ENSG00000233586 AC246785.3 NBPF15
RNVU1-26 ENSG00000290121 RNVU1-2A RNVU1-28 LINC01145 RNVU1-14 AC245014.3 AC245014.1 NBPF20 RNVU1-31 GPHRA NBPF25P PDZK1 POLR3C RNF115 NUDT17 PIAS3 ENSG00000244619 PEX11B GNRHR2 LIX1L-AS1 RBM8A ENSG00000280778 ENSG00000289565 AC243547.2
POLR3GL ANKRD34A TXNIP HJV RNVU1-6 ENSG00000233396 AC239799.2 NOTCH2NLA LOC124904613 ENSG00000287978 LOC124904634 NBPF12 RNVU1-8 RPL7AP15 CHD1L ACP6 RNVU1-7 NBPF11 RNVU1-22 RNVU1-21 MIR5087 RNVU1-2 MIR6077 RNVU1-3 PDE4DIP
RNVU1-24 ENSG00000274265 ENSG00000289614 LOC124904411 H2BC18 H2BC21 BOLA1 SV2A SF3B4 MTMR11 OTUD7B VPS45 ENSG00000285184 PLEKHO1 ANP32E RNU2-17P CA14 AC242988.1 APH1A C1orf54 MRPS21 PRPF3 TARS2 FALEC ADAMTSL4
MIR4257 ENSG00000203804 ENSG00000289457 MCL1 LOC107985203 GOLPH3L SETDB1 CERS2 AL590133.1 ANXA9 MINDY1 PRUNE1 C1orf56 CDC42SE1 MLLT11 LYSMD1 ENSG00000163156 VPS72 PSMD4 ZNF687 ZNF687-AS1 AL391069.1 RFX5 RFX5-AS1 SELENBP1
PSMB4 POGZ TUFT1 AL365436.2 SNX27 CELF3 MRPL9 OAZ3 TDRKH TDRKH-AS1 RORC C2CD4D THEM4 S100A10 S100A11 S100A9 ENSG00000238279 S100A6 S100A2 S100A16 SNAPIN ILF2 NPR1 INTS3 SLC27A3
DENND4B ENSG00000289935 CRTC2 SLC39A1 AL358472.4 CREB3L4 AL358472.3 RAB13 ENSG00000285641 RPS27 TPM3 MIR190B UBAP2L LTAP1 HAX1 AQP10 ATP8B2 IL6R CHRNB2 LOC107985206 ADAR PMVK AL451085.1 PBXIP1 PYGO2
ENSG00000271380 FLAD1 LENEP ZBTB7B ADAM15 SLC50A1 DPM3 TRIM46 KRTCAP2 GBA1LP GBA1 SCAMP3 CLK2 PKLR FDPS RUSC1 RUSC1-AS1 ASH1L MSTO1 AL353807.2 DAP3 YY1AP1 ENSG00000203761 GON4L SYT11
LOC124904686 RIT1 KHDC4 ARHGEF2 ARHGEF2-AS2 LOC105371729 SSR2 LMNA MEX3A SEMA4A SLC25A44 PAQR6 TMEM79 SMG5 GLMP TSACC CCT3 RHBG AL139130.1 MIR9-1HG MEF2D ENSG00000289593 IQGAP3 NAXE GPATCH4
BCAN-AS2 NES CRABP2 METTL25B ISG20L2 MRPL24 ETV3 ENSG00000279430 TAGLN2 IGSF9 PIGM KCNJ10 IGSF8 PEA15 DCAF8 DCAF8-DT COPA NCSTN ITLN1 ITLN2 USF1 ENSG00000289121 KLHDC9 PFDN2 NIT1
DEDD UFC1 B4GALT3 NDUFS2 APOA2 MPZ SDHC ENSG00000289141 AL592295.4 AL592295.5 AL831711.1 FCGR2A HSPA6 DUSP12 ATF6 ATF6-DT OLFML2B NOS1AP UHMK1 NUF2 RGS5 LOC127814295 PBX1-AS1 AL356441.1 MGST3
ALDH9A1 ENSG00000215838 TMCO1 ENSG00000224358 UCK2 POGK TADA1 POU2F1 ENSG00000272205 CD247 AL359962.3 CREG1 MPZL1 TIPRL SFT2D2 ENSG00000227722 LOC101928565 AL031726.2 ATP1B1 ENSG00000289466 BLZF1 NME7 CCDC181 SLC19A2 Z99572.1
F5 SELL FIRRM METTL18 SCYL3 KIFAP3 GORAB GORAB-AS1 FMO4 PRRC2C VAMP4 METTL13 PIGC RNU6-693P TNFSF4 KLHL20 DARS2 CENPL ENSG00000270084 ZBTB37 GAS5 SERPINC1 RC3H1 RC3H1-DT RABGAP1L
RABGAP1L-DT RABGAP1L-AS1 CACYBP LOC105371622 MRPS14 KIAA0040 TNR COP1 ENSG00000236021 ENSG00000120341 CRYZL2P RASAL2 RASAL2-AS1 C1orf220 ENSG00000273062 FAM20B TOR3A ABL2 SOAT1 AXDND1 FAM163A TOR1AIP2 TOR1AIP1 AL353708.3 QSOX1
ENSG00000230124 XPR1 KIAA1614-AS1 STX6 MR1 ENSG00000228918 LINC01686 NPL DHX9 ENSG00000287808 LAMC1 SMG7 SMG7-AS1 RGL1 ARPC5 APOBEC4 TSEN15 EDEM3 NIBAN1 RNF2 SWT1 TRMT1L ENSG00000238061 IVNS1ABP ENSG00000273004
GS1-204I12.4 TPR ODR4 RO60 UCHL5 CDC73 ENSG00000227240 ASPM DENND1B C1orf53 ENSG00000213045 LINC00862 ZNF281 AC104461.1 LOC124900414 KIF14 DDX59 DDX59-AS1 CAMSAP2 INAVA ASCL5 TMEM9 AC103925.1 ENSG00000286600 PHLDA3
CSRP1 CSRP1-AS1 NAV1 IPO9 IPO9-AS1 SHISA4 TIMM17A RNPEP ELF3 ENSG00000234678 AL691482.3 ARL8A LGR6 KDM5B ENSG00000228288 AC098934.4 RABIF ADIPOR1 CYB5R1 ENSG00000234761 ENSG00000290909 TMEM183A ADORA1 ENSG00000234775 BTG2
BTG2-DT ATP2B4 ZC3H11A ZBED6 SNRPE AL592146.2 ETNK2 GOLT1A ENSG00000226330 PPP1R15B ENSG00000288934 PIK3C2B MDM4 RBBP5 DSTYK TMCC2 LEMD1 CDK18 ELK4 SLC45A3 RAB29 AC119673.1 SLC41A1 ENSG00000286619 AVPR1B
AVPR1B-DT RUMY1 SRGAP2 IKBKE RASSF5 DYRK3 DYRK3-AS1 MAPKAPK2 ENSG00000226945 FCMR C1orf116 YOD1 PFKFB2 C4BPA CD55 AL137789.2 CD46 ENSG00000203709 PLXNA2 LAMB3 C1orf74 UTP25 SYT14 HHAT LOC124904503
KCNH1 ENSG00000234233 RCOR3 TRAF5 LINC00467 ENSG00000287033 SNX25P1 AC105275.2 ENSG00000288738 NTRAS AL356310.1 AC096637.1 LPGAT1 LPGAT1-AS1 DTL INTS7 LINC02608 PPP2R5A PACC1 NENF LOC105372906 AC092803.1 AC092803.4 ATF3 ENSG00000237980
NSL1 TATDN3 FLVCR1 FLVCR1-DT ENSG00000282718 VASH2 ANGEL2 RPS6KC1 AL592402.1 PROX1 PROX1-AS1 SMYD2 CENPF KCTD3 GPATCH2 SPATA17 RRP15 LYPLAL1 LYPLAL1-DT SLC30A10 IARS2 RAB3GAP2 MTARC2 MTARC1 ENSG00000286231
HLX HLX-AS1 ENSG00000289142 DUSP10 TAF1A TAF1A-AS1 MIA3 BROX AIDA FAM177B DISP1 CAPN8 CAPN2 TP53BP2 ENSG00000288999 SEPTIN7P13 ENSG00000291068 AC138393.3 RN7SKP49 FBXO28 DEGS1 NVL CNIH4 WDR26 ENSG00000286719
DNAH14 ENSG00000234476 LOC102723834 SRP9 TMEM63A LEFTY1 PYCR2 ENSG00000255835 AL117348.1 SDE2 ENSG00000289341 H3-3A ENSG00000272562 LINC01703 ACBD3 MIXL1 ENSG00000275406 PARP1 ENSG00000287627 STUM LOC124904530 PSEN2 ENSG00000288674 COQ8A ENSG00000228525
CDC42BPA ZNF678 SNAP47 JMJD4 LOC105373289 MIR5008 C1orf35 MRPL55 GUK1 GJC2 IBA57 LOC124904535 LOC101927401 TRIM11 AL139288.1 RNA5SP18 ENSG00000183929 ENSG00000271399 RAB4A RAB4A-AS1 CCSAP ENSG00000290037 NUP133 ENSG00000223635 TAF5L
URB2 GALNT2 PGBD5 LOC124904544 COG2 CAPN9 C1orf198 ENSG00000223393 RN7SL837P TTC13 ARV1 FAM89A GNPAT FSAF1 SPRTN EXOC8 ENSG00000287450 EGLN1 TSNAX TSNAX-DT TSNAX-DISC1 ENSG00000287856 DISC1 SIPA1L2 NTPCR
RPS15P2 AL355472.2 COA6 COA6-AS1 TARBP1 AL161640.2 ENSG00000289057 AL160408.4 LINC01132 LINC02961 ENSG00000289377 ENSG00000286263 LINC01348 TOMM20 SNORA14B RBM34 ENSG00000289114 ARID4B GGPS1 TBCE LOC124904559 B3GALNT2 ENSG00000227236 GNG4 AL139161.1
ENSG00000229291 NID1 ERO1B LGALS8 LGALS8-AS1 HEATR1 MTR OPN3 CHML AL133390.1 EXO1 ENSG00000288723 MAP1LC3C PLD5 CEP170 SDCCAG8 AKT3 ADSS2 DESI2 COX20 BX323046.2 HNRNPU BX323046.1 DRC8 ENSG00000272195
KIF26B CHCHD4P5 RNU6-1283P SMYD3 ENSG00000230813 TFB2M CNST AHCTF1 ZNF695 ZNF670-ZNF695 ZNF670 ZNF669 LINC02897 FGFR3P6 ENSG00000227671 ENSG00000290683 ZNF496 ZNF496-DT ENSG00000289728 SH3BP5L MIR3124 ZNF672 ZNF692 ZNF692-DT PGBD2
TUBB8 ZMYND11 DIP2C-AS1 DIP2C LARP4B LARP4B-DT GTPBP4 AL359878.1 WDR37 IDI1 ENSG00000229672 AL513303.1 MANCR AKR1C1 U8 AKR1C3 LOC124900291 AL355303.1 TUBAL3 NET1 ENSG00000288922 LOC105376380 ENSG00000242147 ASB13 TASOR2
GDI2 AL596094.1 FBH1 ANKRD16 ENSG00000232807 PFKFB3 KIN ATP5F1C TAF3 AL390294.1 USP6NL USP6NL-AS1 ECHDC3 PROSER2 ENSG00000289920 UPF2 DHTKD1 SEC61A2 CDC123 NUDT5 CAMK1D ENSG00000289395 OPTN CCDC3 ENSG00000289266
MCM10 PHYH SEPHS1 ENSG00000289585 AL355870.1 BEND7 ENSG00000227175 PRPF18 FAM107B CDNF HSPA14 MSANTD7 SUV39H2 ENSG00000272853 DCLRE1C MEIG1 OLAH ACBD7 RPP38 RPP38-DT NMT2 MINDY3 PTER RSU1 LOC105376435
TRDMT1 HACD1 STAM STAM-DT NSUN6 ARL5B MIR1915 SKIDA1 MLLT10 ENSG00000223984 DNAJC1 AL158211.3 OTUD1 AL512603.2 ENSG00000279029 ARHGAP21 ENKUR ABI1 MASTL YME1L1 ACBD5 AL160291.1 RAB18 AL355501.1 WAC
ENSG00000254635 BAMBI RNA5SP308 ENSG00000290014 SVIL-AS1 LOC105376473 SVIL ENSG00000288874 MTPAP MIR7162 MAP3K8 ENSG00000289874 AL590068.1 LOC105376479 ZNF438 ZEB1 ZEB1-AS1 LOC124906892 ENSG00000289412 HMGB1P7 ARHGAP12 KIF5B EPC1 EPC1-AS1 ENSG00000233825
CCDC7 ENSG00000286409 ENSG00000228816 ITGB1 ITGB1-DT ENSG00000233387 NRP1 PARD3 ENSG00000226386 CUL2 CREM AL392046.1 CCNY MIR4683 ENSG00000287528 FZD8 ZNF248 ENSG00000236514 ZNF33A HSD17B7P2 ENSG00000290535 SEPTIN7P9 LINC00839 ZNF33B LOC105378268
BMS1 LINC02623 CSGALNACT2 CSGALNACT2-DT RASGEF1A HNRNPF SNORD3J ZNF487 ZNF485 CAP1P2 ENSG00000226808 MARCHF8 ZFAND4 WASHC2C ENSG00000290460 PARGP1 TIMM23 NCOA4 BMS1P1 ZNF488 ENSG00000251079 ENSG00000254929 ENSG00000290453 ENSG00000264404 MAPK8
RPL13AP19 ERCC6 TIMM23B-AGAP6 TIMM23B PARG WASHC2A WASHC2EP ENSG00000226200 ASAH2B AL589794.2 CSTF2T LOC105378305 IPMK CISD1 UBE2D1 TFAM BICC1 PHYHIPL CCDC6 CDK1 RHOBTB1 LOC107984236 ARID5B RTKN2 EGR2
NRBF2 JMJD1C JMJD1C-AS1 REEP3 AC022387.2 LOC124902439 ENSG00000228065 CTNNA3 AL133551.1 HERC4 ATOH7 HNRNPH3 PBLD RUFY2 SLC25A16 CCAR1 DDX50 DDX21 KIFBP VPS26A HKDC1 HK1 TACR2 TSPAN15 FAM241B
ENSG00000235645 AIFM2 TYSND1 SAR1A LRRC20 EIF4EBP2 PALD1 PRF1 SGPL1 ENSG00000289738 LOC105378353 CDH23 PSAP ENSG00000289592 CHST3 DNAJB12 MICU1 MCU PLA2G12B P4HA1 NUDT13 ECD FAM149B1 DNAJC9 DNAJC9-AS1
MRPS16 ENSG00000227540 CFAP70 PPP3CB PPP3CB-AS1 USP54 AC073389.1 AC022400.4 BMS1P4-AGAP5 GLUD1P3 BMS1P4 ENSG00000290737 SEC24C LOC124902453 POFUT4 ENSG00000279689 CHCHD1 ENSG00000288823 ZSWIM8 NDST2 ENSG00000272916 CAMK2G PLAU ADK AC063962.1
DUSP13B SAMD8 VDAC2 COMTD1 ZNF503-AS1 ZNF503 ZNF503-AS2 AC010997.3 ENSG00000272692 AC010997.5 AL731568.1 AC024603.1 RN7SL284P POLR3A RPS24 AL356753.1 ZMIZ1-AS1 ZMIZ1 PPIF NUTM2B-AS1 NUTM2E LOC642361 AL512662.2 ENSG00000235924 TMEM254
ENSG00000230091 PLAC9 ANXA11 MAT1A TSPAN14 GHITM WAPL WAPL-DT BMPR1A AC067750.1 ADIRF ENSG00000271573 SHLD2 GLUD1 AL157893.2 NUTM2A-AS1 LINC00863 MINPP1 MIR4678 ENSG00000286445 AL138767.1 PAPSS2 ATAD1 CFL1P1 PTEN
RNLS ENSG00000289952 STAMBPL1 FAS ACTA2 CH25H IFIT3 LIPA IFIT5 PANK1 KIF20B AL157400.3 ENSG00000280560 ANKRD1 PCGF5 HECTD2 PPP1R3C TNKS2 TNKS2-DT FGFBP3 FGFBP3-AS1 BTAF1 CPEB3 MARCHF5 IDE
KIF11 HHEX EXOC6 CYP26A1 ENSG00000232805 MYOF CEP55 FRA10AC1 SLC35G1 NOC3L HELLS PDLIM1 SORBS1 ALDH18A1 TCTN3 ENTPD1-AS1 ZNF518A AC021037.1 TLL2 TM9SF3 PIK3AP1 LCOR LOC112268065 ARHGAP19 ARHGAP19-SLIT1
FRAT1 FRAT2 ENSG00000225850 RRP12 AL355490.2 PGAM1 ZDHHC16 EXOSC1 MMS19 UBTD1 ANKRD2 HOGA1 ENSG00000249967 MORN4 ZFYVE27 R3HCC1L PYROXD2 HPS1 HPS1-AS1 ENSG00000289758 CNNM1 GOT1 GOT1-DT ENTPD7 AL133353.1
COX15 CUTC ENSG00000285932 ABCC2 DNMBP-AS1 DNMBP ERLIN1 CHUK ENSG00000227492 CWF19L1 BLOC1S2 SCD ENSG00000231188 OLMALINC ENSG00000289301 SEC31B NDUFB8 ENSG00000255339 HIF1AN SLF2 AL138762.1 MRPL43 TWNK LZTS2 SFXN3
KAZALD1 KAZALD1-DT LBX1 BTRC POLL DPCD FBXW4 AC010789.2 FGF8 NPM3 OGA KCNIP2-AS1 KCNIP2 ARMH3 HPS6 LDB1 PPRC1 NOLC1 ELOVL3 GBF1 NFKB2 PSD MIR146B C10orf95-AS1 ACTR1A
TRIM8 ENSG00000166272 BORCS7 ENSG00000270316 AL358790.1 NT5C2 PCGF6 TAF5 PDCD11 ATP5MK CALHM2 ENSG00000234699 AL121929.1 SH3PXD2A STN1 SLK ENSG00000289744 LOC102724351 SFR1 CFAP43 GSTO1 ITPRIP CFAP58 CFAP58-DT XPNPEP1
ADD3 ADD3-AS1 MXI1 SMNDC1 DUSP5 PDCD4 ENSG00000203497 SHOC2 BBIP1 ACSL5 ZDHHC6 VTI1A AL158212.5 NHLRC2 DCLRE1A CCDC186 MIR2110 TDRD1 VWA2 ABLIM1 LOC101927692 TRUB1 SPMIP5 HSPA12A-AS1 HSPA12A
ENO4 SHTN1 AC023283.1 MIR3663HG MIR3663 PDZD8 ENSG00000258114 RAB11FIP2 CASC2 FAM204A LINC00867 PRLHR ENSG00000213574 NANOS1 LINC03036 EIF3A ENSG00000289126 DENND10 SFXN4 RGS10 BAG3 INPP5F MCMBP ENSG00000289966 SEC23IP
WDR11 WDR11-DT FGFR2 ATE1 ENSG00000226864 NSMCE4A TACC2 PLEKHA1 C10orf88 PSTK IKZF5 ACADSB HMX2 BUB3 ENSG00000232334 OAT LHPP FAM53B EEF1AKMT2 ENSG00000258539 ABRAXAS2 AL731577.2 ENSG00000289280 EDRF1 EDRF1-DT
AL158835.2 BCCIP UROS FANK1 C10orf90 DOCK1 MKI67 MGMT C10orf143 GLRX3 FP565171.1 PPP2R2D STK32C PWWP2B AL451069.2 ENSG00000226900 INPP5A CFAP46 ENSG00000224758 MIR202HG MIR202 AL592071.1 TUBGCP2 ZNF511 ZNF511-PRAP1
CALY PRAP1 FUOM ECHS1 MTG1 CYP2E1 BET1L RIC8A SIRT3 PSMD13 ENSG00000289568 AC136475.3 PGGHG IFITM2 ENSG00000288681 IFITM1 ENSG00000251661 IFITM3 AC136475.4 AC136475.5 B4GALNT4 PKP3 SIGIRR RN7SL838P ANO9
RNH1 LOC124906938 HRAS LRRC56 RASSF7 LMNTD2 LMNTD2-AS1 MIR210 MIR210HG PHRF1 DEAF1 TMEM80 TALDO1 ENSG00000279672 SLC25A22 PANO1 PIDD1 RPLP2 PNPLA2 CRACR2B POLR2L TSPAN4 CHID1 AP2A2 MUC5B
TOLLIP TOLLIP-DT ENSG00000287935 BRSK2 DUSP8 KRTAP5-AS1 KRTAP5-4 IFITM10 PRADX CTSD AC051649.1 MIR7847 IGF2 TSPAN32 C11orf21 CD81 LOC105376520 TSSC4 ENSG00000275666 KCNQ1OT1 SLC67A1 SLC67A1-AS PHLDA2 AC131971.1 NAP1L4
CARS1 AC108448.3 ZNF195 FAM86GP NUP98 PGAP2 RHOG STIM1 STIM1-AS1 MIR4687 TRIM21 ENSG00000291144 TRIM5 OR52N2 FHIP1B CNGA4 SMPD1 TRIM3 ARFIP2 TIMM10B ENSG00000283977 RRP8 ILK AC091564.2 TAF10
TPP1 AC091564.6 MRPL17 ZNF214 NLRP14 PPFIBP2 SYT9-AS1 AC107884.2 EIF3F LMO1 STK33 RPL27A SNORA3A DENND2B AKIP1 TMEM9B ENSG00000254860 NRIP3 NRIP3-DT AC079296.2 TMEM41B IPO7 WEE1 ENSG00000289518 SBF2-AS1
SBF2 ADM AMPD3 RNF141 IRAG1-AS1 LYVE1 CTR9 ZBED5 ZBED5-AS1 LOC124902629 ENSG00000289919 GALNT18 AC124276.1 ENSG00000255400 MIR6124 PARVA TEAD1 AC013549.3 BMAL1 ENSG00000290083 BTBD10 AC021269.3 ENSG00000255401 PSMA1 ENSG00000256206
CALCP SOX6 RPS13 PIK3C2A KCNJ11 ABCC8 ENSG00000287898 KCNC1 SERGEF SAAL1 ENSG00000255254 SAA3P MRGPRX3 MRGPRX4 HPS5 GTF2H1 LDHA TSG101 ENSG00000289499 UEVLD SPTY2D1 ZDHHC13 E2F8 NAV2 ENSG00000270607
NAV2-AS3 ENSG00000279266 PRMT3 SLC17A6 SLC17A6-DT FANCF GAS2 SVIP AC006299.1 ANO3 ENSG00000254819 CCDC34 LGR4 LGR4-AS1 LIN7C BDNF-AS BDNF KIF18A METTL15 ARL14EP ARL14EP-DT MPPED2 DCDC1 DNAJC24 PAX6
WT1-AS WT1 ENSG00000278822 EIF3M PRRG4 DEPDC7 TCP11L1 CSTF3 CSTF3-DT HIPK3 KIAA1549L C11orf91 CD59 FBXO3 LINC02722 CAPRIN1 LOC101929918 NAT10 ABTB2 PDHX APIP FJX1 TRIM44 RAG1 TRAF6
ENSG00000280331 IFTAP RAG2 TTC17 AC087276.2 HSD17B12 ALKBH3 ENSG00000246250 C11orf96 ACCS CD82 PRDM11 ENSG00000255267 LINC02716 SLC35C1 CRY2 PEX16 ENSG00000289990 ENSG00000255007 DGKZ MDK AMBRA1 ATG13 HARBI1 ZNF408
ARHGAP1 F2 AC021573.1 CSTPP1 PACSIN3 DDB2 NR1H3 ACP2 MADD MIR4487 SLC39A13 SLC39A13-AS1 PSMC3 RAPSN CELF1 RN7SL652P PTPMT1 KBTBD4 NDUFS3 MTCH2 AGBL2 FNBP4 NUP160 PTPRJ MIR3161
CNOT12 SSRP1 RTN4RL2 SLC43A1 RN7SL605P TIMM10 CLP1 ZDHHC5 SELENOH ENSG00000254732 BTBD18 CTNND1 ENSG00000254601 LPXN ZFP91 ENSG00000255073 GLYATL1-AS1 FAM111B ENSG00000289635 FAM111A FAM111A-DT LOC100422399 DTX4 LINC02739 ENSG00000255139
OSBP PATL1 AP000640.1 MRPL16 PRPF19 ENSG00000257052 VPS37C VWCE TMEM138 CYB561A3 TMEM216 CPSF7 SDHAF2 ENSG00000256591 SAXO4 LRRC10B MIR4488 SYT7 TMEM258 FEN1 MIR611 FADS2 FADS1 FADS3 BEST1
FTH1 ENSG00000279491 LINC02733 INCENP AP002793.1 AP003306.1 TUT1 ENSG00000255508 MTA2 ROM1 EML3 B3GAT3 GANAB INTS5 SNORA57 CSKMT ENSG00000255432 C11orf98 UQCC3 LBHD1 UBXN1 BSCL2 HNRNPUL2 HNRNPUL2-BSCL2 POLR2G
TMEM179B AP001160.3 TMEM223 MIR6514 STX5 STX5-DT WDR74 SLC3A2 SNHG1 SNORD25 SNORD27 SNORD26 CHRM1-AS1 SLC22A8 SLC22A10 SLC22A9 ZFTA SPINDOC MARK2 NAA40 COX8A ENSG00000256100 OTUB1 MACROD1 STIP1
ENSG00000289486 FERMT3 TRPT1 NUDT22 DNAJC4 VEGFB AP001453.1 FKBP2 LOC114841035 PPP1R14B PPP1R14B-AS1 AP001453.2 PLCB3 ESRRA PRDX5 TRMT112 CCDC88B LINC02724 AP005273.1 SLC22A12 ENSG00000289058 RASGRP2 PYGM SF1 ENSG00000269038
MAP4K2 MEN1 EHD1 MIR192 MIR194-2 MIR194-2HG ATG2A PPP2R5B GPHA2 BATF2 ARL2 ARL2-SNX15 SNX15 ENSG00000270775 NAALADL1 CDCA5 ZFPL1 VPS51 ZNHIT2 AP003068.3 ENSG00000278952 MRPL49 FAU SYVN1 SPDYC
CAPN1 CAPN1-AS1 POLA2 ENSG00000285816 AP000944.6 CDC42EP2 DPF2 TIGD3 ENSG00000289231 AP000944.1 SLC25A45 FRMD8 FAUP4 ENSG00000289259 ENSG00000289883 ENSG00000279243 MALAT1 AP000769.2 SCYL1 ZNRD2 ENSG00000260233 ENSG00000290026 MAP3K11 SIPA1 RNASEH2C
MUS81 CFL1 EFEMP2 FIBP FOSL1 DRAP1 C11orf68 TSGA10IP SART1 BANF1 EIF1AD CST6 GAL3ST3 SF3B2 PACS1 AP006287.2 KLC2 LOC124902694 RAB1B ENSG00000254762 YIF1A TMEM151A AP001107.3 RIN1 BRMS1
B4GAT1 B4GAT1-DT SLC29A2 BRD9P1 MRPL11 PELI3 DPP3 ENSG00000255517 ENSG00000256349 BBS1 ZDHHC24 ACTN3 CCS CCDC87 RBM14 RBM14-RBM4 SPTBN2 RCE1 LRFN4 PC SYT12 RHOD KDM2A ANKRD13D SSH3
AP001885.2 CLCF1 ENSG00000256514 AP003419.3 PPP1CA TBC1D10C CARNS1 RPS6KB2 CORO1B GPR152 CABP4 AIP PITPNM1 CDK2AP2 ENSG00000289343 NDUFV1 NDUFV1-DT NUDT8 TBX10 ACY3 FAM86C2P LINC02754 UNC93B1 ALDH3B1 AP002807.1
CHKA ENSG00000255236 C11orf24 LOC105369363 LRP5 CPT1A IGHMBP2 MRPL21 AP003071.4 MRGPRF MRGPRF-AS1 TPCN2 ENSG00000260877 AP000439.3 LINC02747 LINC01488 CCND1 LTO1 FADD PPFIA1 ENSG00000289074 CTTN ENSG00000246889 NADSYN1 KRTAP5-7
KRTAP5-9 KRTAP5-10 AP000867.5 KRTAP5-14P ALG1L9P RNF121 XNDC1N XNDC1N-ZNF705EP-ALG1L9P MIR3165 NUMA1 LRRC51 LRTOMT LAMTOR1 ANAPC15 INPPL1 CLPB PDE2A PDE2A-AS1 ARAP1 STARD10 ATG16L2 ENSG00000285693 FCHSD2 AP002761.2 P2RY2
LOC124902709 P2RY6 ARHGEF17-AS1 RELT ENSG00000256448 FAM168A PLEKHB1 RAB6A AP002770.1 MRPL48 PAAF1 COA4 DNAJB13 UCP2 AP003717.4 C2CD3 PPME1 PGM2L1 AP001085.1 MIR548AL KCNE3 ENSG00000254974 POLD3 RNF169 SPCS2
XRRA1 NEU3 SLCO2B1 ARRB1 RPS3 SNORD15A AP002815.1 SERPINH1 AP001922.6 MOGAT2 DGAT2 DGAT2-DT ENSG00000255507 UVRAG THAP12 GVQW3 EMSY EMSY-DT AP003119.1 TSKU TSKU-AS1 ACER3 PAK1 AP003680.1 CLNS1A
RSF1 AAMDC ENSG00000255115 INTS4 KCTD14 LOC124902723 NDUFC2 NDUFC2-KCTD14 ALG8 KCTD21-AS1 USP35 KCTD21 GAB2 FAM181B PRCP DDIAS PCF11 ANKRD42 ANKRD42-DT CCDC90B ENSG00000255234 DLG2 TMEM126B TMEM126A CREBZF
CCDC89 AP003128.1 EED ENSG00000288809 HIKESHI FZD4 FZD4-DT TMEM135 CTSC LOC101929174 NAALAD2 CHORDC1 ENSG00000280367 ENSG00000261645 SMCO4 ENSG00000278953 CEP295 TAF1D BKGD ENSG00000284057 MED17 PANX1 IZUMO1R C11orf97 FUT4
CWC15 KDM4D SRSF8 SESN3 FAM76B CEP57 MTMR2 MIR1260B CCDC82 JRKL ARHGAP42 ARHGAP42-AS1 CEP126 CFAP300 YAP1 YAP1-DT BIRC3 BIRC2 ENSG00000288833 TMEM123 ENSG00000281655 WTAPP1 DCUN1D5 PDGFD MSANTD4
AASDHPPT KBTBD3 GUCY1A2 CWF19L2 ALKBH8 ELMOD1 CUL5 AP003307.1 ACAT1 AP002433.1 NPAT ATM C11orf65 DDX10 ENSG00000287245 ZC3H12C RDX FDX1 LOC102723966 POU2AF3 ENSG00000288097 POU2AF1 LOC100132078 LAYN SIK2
AP001781.1 ALG9 CFAP68 FDXACB1 ENSG00000258529 CRYAB C11orf52 DIXDC1 PIH1D2 NKAPD1 TIMM8B SDHD ENSG00000255292 PTS ENSG00000213234 NCAM1 TTC12 TTC12-DT ZW10 USP28 RBM7 C11orf71 ENSG00000255663 BUD13 BUD13-DT
ZPR1 APOA5 LNC-RHL1 APOC3 SIK3 AP000936.1 PAFAH1B2 ENSG00000254678 SIDT2 PCSK7 RNF214 BACE1 CEP164 AP000892.1 AP000757.2 FXYD2 IL10RA SMIM35 MPZL3 MPZL2 ENSG00000280032 CD3D UBE4A ATP5MG AP001267.1
ENSG00000285827 KMT2A AP001267.2 IFT46 ARCN1 PHLDB1 ENSG00000255239 CXCR5 RPS25 TRAPPC4 ENSG00000283704 HYOU1 VPS11 LOC124902769 HMBS H2AX DPAGT1 ENSG00000289124 NLRX1 MCAM ENSG00000289553 NECTIN1 ENSG00000254854 LOC107984399 OAF
TLCD5 GRIK4 TBCEL SC5D ENSG00000271022 SORL1 BLID MIR100HG UBASH3B HSPA8 AP000926.2 LOC124900305 SCN3B ZNF202 ENSG00000290080 VWA5A FYRD1 SPA17 SIAE ENSG00000255045 VSIG2 ESAM-AS1 ESAM MSANTD2 MSANTD2-AS1
ROBO3 HEPACAM CCDC15 CCDC15-DT SLC37A2 TMEM218 ENSG00000289631 PKNOX2 PKNOX2-DT STT3A ENSG00000149557 CHEK1 ENSG00000288907 ENSG00000260209 HYLS1 DDX25 PUS3 ENSG00000255027 AP000842.1 AP001893.3 FOXRED1 SRPRA RPL35AP26 TIRAP ST3GAL4
GSEC TMEM45B ENSG00000287426 ENSG00000289223 PRDM10 PRDM10-DT APLP2 ZBTB44-DT ZBTB44 ENSG00000279711 AP000911.1 JAM3 VPS26B NCAPD3 IQSEC3 SLC6A12 KDM5A CCDC77 B4GALNT3 LOC105369595 NINJ2 WNK1 RAD52 ERC1 AC004803.1
FBXL14 WNT5B ENSG00000289832 ADIPOR2 DCP1B AC005342.1 ITFG2 ITFG2-AS1 ENSG00000258325 FOXM1 RHNO1 TULP3 AC125807.2 TSPAN9 ENSG00000236908 PARP11 TIGAR FERRY3 RAD51AP1 DYRK4 ENSG00000272921 CD9 PLEKHG6 TNFRSF1A LTBR
TAPBPL CD27-AS1 VAMP1 NCAPD2 MRPL51 GAPDH ENSG00000255966 IFFO1 NOP2 CHD4 ENSG00000285238 LPAR5 ING4 AC125494.1 ZNF384 ENSG00000289303 COPS7A AC125494.3 ENSG00000288814 MLF2 PTMS GPR162 P3H3 USP5 LRRC23
ENSG00000111671 RPL13P5 U47924.3 ATN1 C12orf57 RNU7-1 U47924.2 PTPN6 U47924.1 EMG1 PHB2 ENSG00000290146 LPCAT3 C1RL C1RL-AS1 RBP5 PEX5 AC018653.1 APOBEC1 SLC2A14 RPS20P29 ENSG00000290484 SLC2A3 RPS20P28 NECAP1
ENSG00000279865 FAM66C FAM86FP AC092745.5 RIMKLB PHC1 M6PR LINC00612 A2M-AS1 A2M ENSG00000214826 LOC374443 LOC105369728 ENSG00000291107 KLRK1-AS1 MAGOHB LINC02366 PRH1 TAS2R19 ENSG00000255790 ETV6 BCL2L14 MANSC1 BORCS5 LOH12CR2
DUSP16 CDKN1B AC008115.1 DDX47 MIR614 GPRC5D-AS1 HEBP1 HTR7P1 AC023790.2 FAM234B RNU6-491P ATF7IP H4C16 H2AJ ENSG00000289909 WBP11 C12orf60 ART4 RERG EPS8 AC073651.1 STRAP DERA MGST1 PLEKHA5
AEBP2 PYROXD1 RECQL GOLT1B SPX CMAS C2CD5 ENSG00000250166 ETNK1 ETNK1-DT BCAT1 ENSG00000255921 DNAI7 ETFRF1 KRAS AC087239.1 ENSG00000289928 BHLHE41 AC022509.3 SSPN-AS1 ENSG00000255968 ITPR2 INTS13 FGFR1OP2 TM7SF3
MED21 STK38L KLHL42 MANSC4 PTHLH CCDC91 AC022364.1 FAR2-AS1 ERGIC2 IPO8 AC012673.1 CAPRIN2 LINC00941 AC010198.1 DDX11 DDX11-AS1 SINHCAF LINC02387 DENND5B DENND5B-AS1 ETFBKMT ENSG00000276058 AMN1 AMN1-AS1 RESF1
